Disease: atypical hemolytic-uremic syndrome
Species: Drosophila melanogaster
Database: Alliance of Genome Resources disease annotations
Description: A complement deficiency that is characterized by mechanical hemolytic anemia, thrombocytopenia, and renal dysfunction.
Identifier: DOID:0080301
Synonyms: atypical hemolytic-uremic syndromes; FAMILIAL ATYPICAL HEMOLYTIC-UREMIC SYNDROME; Nonenteropathic HUS; Non Shiga Like Toxin Associated HUS; Non Stx Hus
Parent terms: is a hemolytic-uremic syndrome; is a complement deficiency
Evidence codes: IEA electronic annotation

Associated genes (4):
- CG34355 (uncharacterized protein): implicated via orthology, IEA based on THBD (Hsa)
- CG9095 (uncharacterized protein): implicated via orthology, IEA based on CD46 (Hsa)
- Hasp (Hig-anchoring scaffold protein): implicated via orthology, IEA based on Cfh (Mmu)
- knk (knickkopf): implicated via orthology, IEA based on THBD (Hsa)
